Gene list: tpm3
Organism: Homo sapiens
Source: Harmonizome dataset GeneRIF Biological Term Annotations
Set type: biological term
Association: gene-biological term associations from literature-supported statements describing functions of genes
Measurement: association by literature curation
tropomyosin 3. This gene encodes a member of the tropomyosin family of actin-binding proteins. Tropomyosins are dimers of coiled-coil proteins that provide stability to actin filaments and regulate access of other actin-binding proteins. Mutations in this gene result in autosomal dominant nemaline myopathy and other muscle disorders. This locus is involved in translocations with other loci, including anaplastic lymphoma receptor tyrosine kinase (ALK) and neurotrophic tyrosine kinase receptor type 1 (NTRK1), which result in the formation of fusion proteins that act as oncogenes. There are numerous pseudogenes for this gene on different chromosomes. Alternative splicing results in multiple transcript variants. [provided by RefSeq, May 2013] (NCBI Entrez Gene Database, 7170)

Genes (7):
TPM4, GRN, CLIC1, CLIC4, TPM3, TPM1, TPM2
